# aspp1

Organism: Homo sapiens
Source: Harmonizome dataset GeneRIF Biological Term Annotations
Set type: biological term
Association: gene-biological term associations from literature-supported statements describing functions of genes
Measurement: association by literature curation

Genes (10):
YAP1 LATS2 TP53BP2 PPP1CC PPP1R13B PPP1R13L E2F1 MDM4 TP53 MDM2
